Organism: Homo sapiens
Source: Enrichr library PFOCR Pathways 2023
Set type: genes read from a pathway figure of a published paper
Resource: https://pfocr.wikipathways.org/

Genes (9):
IFNG, TRAF2, IL1R1, JAK1, TRADD, MYD88, STAT1, FADD, IL6R

Gene list: PMC3515033 F5
Study: PMC3515033
